Gene list: Adipose-L2-hEndoV
Species: Homo sapiens
Database: Enrichr library Azimuth 2023
Set type: marker genes of a cell type
Resource: https://azimuth.hubmapconsortium.org/

Genes (9):
ABLIM3 ADAMTS18 ADGRL4 ANO2 BTNL9 KALRN KIAA1217 LNX1 VWF
